Organism: Homo sapiens
Source: ChEA3 tissue library, muscle
Content: genes co-expressed with the factor in samples of this tissue

Co-expressed genes (300):
EPHA5 PDE1C RGS7BP FAM9A DNAJC10 CCNYL1 RP11-310H4.6 DTD2 CACNB4 CDC27 SAMD12 RP4-673D20.6 SAMD3 FAM204CP FCF1 NEK7 KCND2 MORF4L1P7 NUPR1 SNX2P2 CGREF1 THAP12P9 KCTD16 RP11-195C7.3 CTD-2127O16.2
ANKRD36BP1 UGGT2 OSBPL8 FAM27E3 RP11-12A20.7 NCOA7 UFM1 CFAP97 RP11-49C9.2 C11orf87 DEFB122 RTKN2 NAV3 PNMA2 B4GALT4 ARPC5 RP11-357J22.1 SLC35A5 TUBE1 BEND6 MTRNR2L5 DLEU7 SEH1L FAM169BP RPL38P3
MSMO1 RAP1B GOLM2 FER KCNK2 C10orf53 CTAGE4 MCFD2 WDR5B PDE1A EIF2S2 NRXN3 AMMECR1 MKX CYP51A1 RP11-678L1.1 PRRX1 EIF5A2 RP11-65B7.2 RBMS3 LIMA1 ZNF585B KLF17P2 C1orf198 RPS20P20
CYP2C9 TTC39B ITGB8 AXDND1 FAM217A CIBAR2 NAALADL2 RGSL1 HSD17B12 CNTNAP5 ZNF829 TFPI MTDH RAPH1 TMCO5A SLC30A4 CCDC144A RP11-136F16.2 CXADRP3 PAPPA2 ASAH2 ALDH1L2 THUMPD1 HEATR5A OR12D3
GLRA2 PPIP5K2 ANKRD31 TCEA1 SLC33A1 CATSPERT HSPA8P16 CD200R1L EEIG2 FAM27E2 TOPORSLP GARS1 RCN2 FGF2 TRPM3 RP11-167N24.3 AIMP1P2 RSPRY1 AP1S3 SLC10A7 KCNK10 ADD3 OR7A17 CHMP1B2P KCNE4
DDR2 KIF3A RP4-613B23.5 C3orf80 CCDC144CP SEMA3D CFHR5 THAP12P3 GTF2H1 CCDC73 RP11-463D19.2 SERTAD4BP UBP1 RPGRIP1L SLCO4C1 NR2E1 IRAK1BP1 RP2 CLDN16 USP6NL BTBD19 DNAH7 MTND2P26 CFH CCDC102B
AC008565.1 RP11-749H20.3 TCTN1 BCAT1 SRGAP2C NKAPD1 IARS1 HYDIN SAMD7 BICC1 LRRIQ1 AC016561.1 IL7 IL12B PTX3 PAK3 NALF1 TBC1D32 FCRL2 GABRG1 GLS AKR1B10P2 HYDIN2 LUZP2 PACRGL
RP4-733B9.1 SCD5 AC138517.6 LOXL4 FAM120C EDA2R GLYATL1 BST1 LACC1 SPART NAPG VN1R7P CEP162 ZBED11 GRM5 TMTC3 AC019206.1 NME7 LCA5 FKBP9P1 OR11A1 DYDC2 RP3-393P12.1 TP53RK BRS3
ADH6 KMO MGAT4D PEAK1 RAD50 SLC9A7P1 ELAVL4 RP11-574M7.1 FOXD4L5 KCNJ15 SQLE ANKRD42 FAM151B F13B CT62 SLC13A1 EFCAB6 C4orf17 TMOD3 ATP5F1AP10 TPD52L3 SLC15A5 PLCXD2 PRDM9 DNAH14
RP11-526D8.7 GCSAML DIMT1 STPG2 MOSPD2 SCN2A SRD5A1 IQCF3 SSX2B MICB SLC30A1 DNAH12 TRPC5 AC105342.1 CCN6 MORC1 IL1RAP SLC18A1 SAGE4P LRTM3 RPL23AP82 CDC27P1 FAM9B CDC27P3 TDRD15
RPS23P3 KSR2 EVI5 HAUS6P2 RNASEL HMGN1P24 CMTM1 AC009541.1 CLRN1 GYPE ADAM7 CCDC144BP RP11-397J20.1 PCSK5 USP17L11 RBBP9 WDR41 ZNF519P1 FCRL5 CYP46A1 RP11-629F19.1 RP11-64D22.1 EFHC1 SYT5 VPS26A
MROH2B ZNF480 CDH7 DACH2 ZSWIM2 SLC30A7 OPRM1 PPIAL4G ANKRD30A ODF2L PAK5 GRIN2B AGGF1P2 TMEM196 RAD51AP2 ATP11C CPN2 LDHAL6CP ZMPSTE24 LZTFL1 C1orf141 OR4K15 PHKBP1 DOCK7 ABCC13

Transcription factor: LHX9 (LIM homeobox 9)
